GO term: positive regulation of presynaptic active zone assembly
Species: Rattus norvegicus
Database: Gene Ontology annotations
Description: Any process that activates or increases the frequency, rate or extent of presynaptic active zone assembly.
Identifier: GO:1905520
Synonyms: positive regulation of pre-synaptic active zone assembly; positive regulation of pre-synaptic active zone formation; positive regulation of presynaptic active zone formation; up regulation of pre-synaptic active zone assembly; up regulation of pre-synaptic active zone formation; up regulation of presynaptic active zone assembly
Parent terms: is a regulation of presynaptic active zone assembly; is a positive regulation of presynapse assembly
Regulates: positively regulates presynaptic active zone assembly
Aspect: biological process
Evidence codes: IDA direct assay

Genes annotated directly (1):
- Nlgn1 (neuroligin 1): involved in, IDA PMID:15797875
